Organism: Mus musculus
Source: DoRothEA
Confidence scale: A (highest, curated) to E (lowest, predicted from motifs or co-expression)

Confidence C, negative mode of regulation (88):
Abr, Acap3, Actb, Adam8, Agrn, Ahdc1, Akt1, Ap3d1, Arhgap23, Arhgap45, Aspscr1, Atp2b2, Baiap3, Bcar1, Bcl9l, Bcr, Bhlhe40, Cdc42bpg, Cdc42ep4, Cic, Comt, Cux1, Dab2ip, Dnmt3a, Ece1,
Efna2, Ehd1, Eml2, Eps8l2, Fbxl16, Fmnl1, Gatad2a, Hs6st1, Igf2bp1, Kazn, Khsrp, Krt8, Lama5, Lmna, Ltbp3, Mark4, Metrnl, Mgrn1, Mknk2, Mnt, Msln, Mxra8, Nacc2, Ncor2, Ndrg2,
Nfic, Nhsl3, Niban2, Notch1, Npas1, Nr2f6, Obsl1, Palm, Pcbp1, Pcdh1, Pdgfb, Pfkp, Pias4, Piezo1, Plec, Plxnb2, Pnpla6, Ppp1r9b, Ptbp1, Ptch1, Pwwp2b, Rai1, Rnf220, Rxra, Septin9,
Sigirr, Ski, Slc19a1, Slc22a23, Src, Srcin1, Stat6, Synpo, Thra, Tle5, Trim8, Zbtb7b, Zfpm1

Transcription factor: Zbtb7a (zinc finger and BTB domain containing 7a)
